Set: Spinal Meningocele
Species: Homo sapiens
Database: Harmonizome dataset DisGeNET Gene-Disease Associations
Link: https://www.disgenet.org/browser/0/1/0/C0009730
Set type: disease
Association: gene-disease associations curated from genetic association studies
Measurement: genetic association by data aggregation from genome-wide association and other genetic association studies

Genes (10):
A1CF ASIP ASPA ASPM ATG5 C3 CSF2 LAMC2 MNX1 ROPN1L
